Organism: Macaca mulatta
Source: Gene Ontology annotations
Aspect: biological process
Evidence codes: IEA electronic annotation

Genes annotated directly (2):
- CEBPG (CCAAT enhancer binding protein gamma): involved in, IEA
- TSPO2 (translocator protein 2): involved in, IEA

Further genes annotated to more specific terms (2):
NEMP1 PLEK2

GO term: enucleate erythrocyte differentiation
The process in which a myeloid precursor cell acquires specialized features of an erythrocyte without a nucleus. An example of this process is found in Mus musculus.
Identifier: GO:0043353
Synonyms: enucleate RBC differentiation; enucleate red blood cell differentiation
Parent terms: is a erythrocyte differentiation
Child terms with annotated genes: enucleate erythrocyte development (2)
